Organism: Caenorhabditis elegans
Source: Alliance of Genome Resources disease annotations
Evidence codes: IEA electronic annotation

Associated genes (1):
- gcn-2 (Eukaryotic translation initiation factor 2-alpha kinase gcn-2): implicated via orthology, IEA based on EIF2AK4 (Hsa)

Disease: pulmonary venoocclusive disease 2
A pulmonary venoocclusive disease that has material basis in homozygous or compound heterozygous mutation in the EIF2AK4 gene on chromosome 15q15 and that is characterized histologically by widespread fibrous intimal proliferation of septal veins and preseptal venules, and is frequently associated with pulmonary capillary dilatation and proliferation.
Identifier: DOID:0081269
Synonyms: EIF2AK4-RELATED CONDITION; EIF2AK4-RELATED DISORDERS; Familial Pulmonary Capillary Hemangiomatosis; Pulmonary Venoocclusive Disease 2, Autosomal Recessive; PVOD2
Parent terms: is a autosomal recessive disease; is a capillary hemangioma; is a pulmonary venoocclusive disease; is a Lung Neoplasms
